GO term: nickel cation transmembrane transporter activity
Species: Aspergillus nidulans FGSC A4
Database: Gene Ontology annotations
Description: Enables the transfer of nickel (Ni) cations from one side of a membrane to the other.
Identifier: GO:0015099
Parent terms: is a transition metal ion transmembrane transporter activity
Child terms with annotated genes: high-affinity nickel cation transmembrane transporter activity (1)
Aspect: molecular function
Evidence codes: IEA electronic annotation

Genes annotated directly (1):
- ANIA_06115 (HoxN/HupN/NixA family nickel/cobalt transporter): enables, IEA
